Organism: Homo sapiens
Source: Harmonizome dataset GeneRIF Biological Term Annotations
Set type: biological term
Association: gene-biological term associations from literature-supported statements describing functions of genes
Measurement: association by literature curation

Genes (115):
- ABCB1 (ATP binding cassette subfamily B member 1)
- ABCC1 (ATP binding cassette subfamily C member 1 (ABCC1 blood group))
- ADAMTS1 (ADAM metallopeptidase with thrombospondin type 1 motif 1)
- ADCY6 (adenylate cyclase 6)
- AGK (acylglycerol kinase)
- ALCAM (activated leukocyte cell adhesion molecule)
- APP (amyloid beta precursor protein)
- AQP2 (aquaporin 2)
- BCAR1 (BCAR1 scaffold protein, Cas family member)
- CALB2 (calbindin 2)
- CD34 (CD34 molecule)
- CD58 (CD58 molecule)
- CD81 (CD81 molecule)
- CDC42 (cell division cycle 42)
- CDH1 (cadherin 1)
- CDK4 (cyclin dependent kinase 4)
- CDKN1B (cyclin dependent kinase inhibitor 1B)
- CDKN1C (cyclin dependent kinase inhibitor 1C)
- CDKN2A (cyclin dependent kinase inhibitor 2A)
- CEP290 (centrosomal protein 290)
- CLCNKA (chloride voltage-gated channel Ka)
- CLCNKB (chloride voltage-gated channel Kb)
- CXCL12 (C-X-C motif chemokine ligand 12)
- CXCR4 (C-X-C motif chemokine receptor 4)
- EFNB1 (ephrin B1)
- EID1 (EP300 interacting inhibitor of differentiation 1)
- ELAVL4 (ELAV like RNA binding protein 4)
- ENO2 (enolase 2)
- EVC (EvC ciliary complex subunit 1)
- EVC2 (EvC ciliary complex subunit 2)
- F3 (coagulation factor III, tissue factor)
- FGF2 (fibroblast growth factor 2)
- FOXM1 (forkhead box M1)
- FOXO3 (forkhead box O3)
- FXN (frataxin)
- GBF1 (golgi brefeldin A resistant guanine nucleotide exchange factor 1)
- GFAP (glial fibrillary acidic protein)
- GLI1 (GLI family zinc finger 1)
- GLO1 (glyoxalase I)
- GMPR2 (guanosine monophosphate reductase 2)
- GRIA2 (glutamate ionotropic receptor AMPA type subunit 2)
- HERPUD1 (homocysteine inducible ER protein with ubiquitin like domain 1)
- HLA-A (major histocompatibility complex, class I, A)
- HLA-DQA1 (major histocompatibility complex, class II, DQ alpha 1)
- HMGA2 (high mobility group AT-hook 2)
- HOXA10 (homeobox A10)
- IGF2 (insulin like growth factor 2)
- IHH (Indian hedgehog signaling molecule)
- IKZF1 (IKAROS family zinc finger 1)
- IL15 (interleukin 15)
- IL1B (interleukin 1 beta)
- IQCB1 (IQ motif containing B1)
- ISCA1 (iron-sulfur cluster assembly 1)
- ISL1 (ISL LIM homeobox 1)
- KCNMA1 (potassium calcium-activated channel subfamily M alpha 1)
- KDM1A (lysine demethylase 1A)
- KL (klotho)
- KLF10 (KLF transcription factor 10)
- KNG1 (kininogen 1)
- LDB1 (LIM domain binding 1)
- LEP (leptin)
- LHX3 (LIM homeobox 3)
- LIG1 (DNA ligase 1)
- MDM2 (MDM2 proto-oncogene)
- MEN1 (menin 1)
- MIR100 (microRNA 100)
- MIR125B1 (microRNA 125b-1)
- MIR182 (microRNA 182)
- MIR199A1 (microRNA 199a-1)
- MIR200C (microRNA 200c)
- MIR24-1 (microRNA 24-1)
- MIR506 (microRNA 506)
- MIR96 (microRNA 96)
- MLH1 (mutL homolog 1)
- MTOR (mechanistic target of rapamycin kinase)
- MYC (MYC proto-oncogene, bHLH transcription factor)
- NF2 (NF2, moesin-ezrin-radixin like (MERLIN) tumor suppressor)
- NFASC (neurofascin)
- NFS1 (NFS1 cysteine desulfurase)
- NR0B2 (nuclear receptor subfamily 0 group B member 2)
- NRP1 (neuropilin 1)
- OGG1 (8-oxoguanine DNA glycosylase)
- PARS2 (prolyl-tRNA synthetase 2, mitochondrial)
- PAX2 (paired box 2)
- PLAG1 (PLAG1 zinc finger)
- PLCB1 (phospholipase C beta 1)
- PLK1 (polo like kinase 1)
- PLP1 (proteolipid protein 1)
- PPARD (peroxisome proliferator activated receptor delta)
- PRNP (prion protein (Kanno blood group))
- PROM1 (prominin 1)
- PSEN1 (presenilin 1)
- PTH1R (parathyroid hormone 1 receptor)
- PTN (pleiotrophin)
- RCOR1 (REST corepressor 1)
- RFC1 (replication factor C subunit 1)
- RNF216 (ring finger protein 216)
- S1PR3 (sphingosine-1-phosphate receptor 3)
- SCARB1 (scavenger receptor class B member 1)
- SFN (stratifin)
- SFTPA1 (surfactant protein A1)
- SHH (sonic hedgehog signaling molecule)
- SIRT1 (sirtuin 1)
- SLC2A4 (solute carrier family 2 member 4)
- SNAI1 (snail family transcriptional repressor 1)
- STAT6 (signal transducer and activator of transcription 6)
- TBXT (T-box transcription factor T)
- TET2 (tet methylcytosine dioxygenase 2)
- TET3 (tet methylcytosine dioxygenase 3)
- TGFBR1 (transforming growth factor beta receptor 1)
- THBS1 (thrombospondin 1)
- TNF (tumor necrosis factor)
- TOP1 (DNA topoisomerase I)
- TRB (T cell receptor beta locus)
- VEGFA (vascular endothelial growth factor A)

Gene set: mimics
